Organism: Caenorhabditis elegans
Source: WormEnrichr library GO Biological Process AutoRIF
Set type: genes linked to the term through PubMed papers that mention both

Genes (17):
- his-24 (Histone 24)
- pot-2 (Protection of telomeres homolog 2)
- sir-2.1 (NAD-dependent protein deacetylase sir-2.1)
- smo-1 (Small ubiquitin-related modifier)
- wrn-1 (ATP-dependent helicase wrn-1)
- hus-1 (Checkpoint protein)
- lig-4 (DNA ligase IV)
- trt-1 (Telomerase reverse transcriptase)
- tank-1 (Poly)
- gei-17 (E3 SUMO-protein ligase gei-17)
- rad-51 (DNA repair protein RAD51 homolog)
- hal-3 (uncharacterized protein)
- cku-70 (Ku domain-containing protein)
- daf-16 (Forkhead box protein O)
- sun-1 (Sun domain-containing protein 1)
- daf-2 (Insulin-like receptor subunit beta;Protein kinase domain-containing protein;receptor protein-tyrosine kinase)
- rfs-1 (RAD51-like protein 1)

Gene set: telomere maintenance (GO:0000723)
